Disease: human cytomegalovirus infection
Species: Danio rerio
Database: Alliance of Genome Resources disease annotations
Description: A viral infectious disease that has material basis in Human betaherpesvirus 5 (Cytomegalovirus humanbeta5).
Identifier: DOID:0080827
Parent terms: is a Cytomegalovirus Infections
Evidence codes: IEA electronic annotation

Associated genes (1):
- ren (renin): marker via orthology, IEA based on REN (Hsa)
